# protein targeting to vacuole (GO:0006623)

Organism: Drosophila melanogaster
Source: FlyEnrichr library GO Biological Process 2018
Set type: genes annotated to a Gene Ontology biological process

Genes (11):
Vti1b, Membrin, Vps13B, Vti1a, car, g, Vps13, Vps15, dor, p, lt
